Structure: VD12
Species: Caenorhabditis elegans
Database: WormBase anatomy annotations
Description: Ventral cord motor neuron, innervates ventral body muscles, probably reciprocal inhibitor
Identifier: WBbt:0004587
Parent terms: is a VD neuron; is a preanal ganglion neuron

Genes expressed here (19):
- unc-25 (Glutamate decarboxylase;Glutamate decarboxylase 1): WBPaper00003350; WBPaper00003619; WBPaper00050266; 1 more | enriched, WBPaper00061651
- unc-30 (Homeobox domain-containing protein;Homeobox protein unc-30): WBPaper00060123 | enriched, WBPaper00061651
- npr-1 (Neuropeptide receptor npr-1): WBPaper00005157 | enriched, WBPaper00065841
- lin-41 (Protein lin-41): WBPaper00061922
- mab-5 (Homeobox protein mab-5): WBPaper00060123; WBPaper00062521 | enriched, WBPaper00066550
- ina-1 (Integrin alpha ina-1): WBPaper00057276
- snf-11 (Transporter): WBPaper00050266
- unc-47 (Vesicular GABA transporter): WBPaper00002911; WBPaper00003619; WBPaper00050266 | enriched, WBPaper00061651
- vab-3 (Paired box protein 6 homolog): WBPaper00060123 | enriched, WBPaper00066550
- flp-3 (TPLGTMRF-amide): WBPaper00060815
- unc-55 (Nuclear hormone receptor unc-55): WBPaper00041941 | enriched, WBPaper00065841
- kin-20 (Casein kinase I isoform delta): WBPaper00059048
- dop-3 (Dopamine receptor 3): WBPaper00060815
- alr-1 (Homeobox ARX homolog alr-1): WBPaper00060123 | enriched, WBPaper00066550
- unc-42 (Homeobox protein unc-42): WBPaper00003555 | enriched, WBPaper00065841
- unc-46 (Lysosome-associated membrane glycoprotein 5): WBPaper00050266; WBPaper00060815 | enriched, WBPaper00061651
- sng-1 (Synaptogyrin homolog 1): WBPaper00039786
- ced-10 (Ras-related protein ced-10): WBPaper00005004
- lin-39 (Homeobox protein lin-39): WBPaper00060123; WBPaper00062521

Genes expressed here: WBPaper00060123 (20):
ceh-74, ceh-39, ceh-38, ceh-21, ceh-44, dve-1, ceh-82, nsy-7, ceh-30, ceh-100, ceh-18, ceh-89, ceh-88, ceh-20, ceh-48, ceh-13, zag-1, ceh-41, unc-62, ceh-58

Genes expressed here: enriched, WBPaper00061651 (59):
rskn-1, ZK380.6, tpan-1, cah-2, aat-3, rilp-1, zip-2, nssp-19, E04F6.10, ZK54.3, spi-4, F54E12.2, madd-4, ctc-2, smvt-1, unc-115, pck-1, W07E11.1, Y64G10A.7, nlp-78, hsp-70, C46C2.2, R05D7.3, cebp-1, ida-1,
T05H10.1, mua-3, nssp-7, nac-3, M04F3.4, snb-1, eat-6, H14E04.3, Y53F4B.45, ZK121.2, nssp-12, chdp-1, F46A8.13, unc-18, F28E10.1, D1079.1, T13A10.2, mab-9, C06E7.2, unc-70, ctc-3, pfn-1, Y43F8B.2, ears-1, F58F9.1,
kcc-2, tent-5, T20B3.14, twk-46, ubq-1, flp-15, F21D12.3, lntl-1, twk-43

Genes expressed here: enriched, WBPaper00061651; WBPaper00066550 (5):
F14B8.5, oig-1, cle-1, ttr-39, unc-76

Genes expressed here: enriched, WBPaper00061651; WBPaper00065841 (6):
- glna-3 (Putative glutaminase 3)
- ilys-4 (lysozyme)
- Y67D8C.9 (Aminopeptidase)
- nlp-15 (Neuropeptide-Like Protein)
- tsp-7 (Tetraspanin)
- Y54E2A.10 (uncharacterized protein)

Genes expressed here: enriched, WBPaper00065841 (179):
abt-1, acc-1, acc-4, acs-1, agr-1, anr-35, arcp-1, B0198.2, C01G5.25, C14A11.5, C15C8.5, C32B5.6, C34E11.2, C37C3.11, C42D4.13, C44H4.6, C46F4.3, C50C3.5, ceh-22, ceh-27, cest-10, cho-1, clec-252, clh-1, cog-1,
cpna-5, dmsr-4, dop-1, dop-2, dyc-1, dyf-6, dzpr-1, egl-47, F13H10.1, F21C10.7, F23H12.7, F26D11.2, F27B3.6, F31B12.3, F32D1.3, F36A2.12, F36A2.14, F36D4.4, F36G3.3, F38B6.6, F40A3.1, F40A3.6, F40A3.7, F46A8.1, F46A8.11,
F46A8.9, F46F3.3, F53F8.6, F54B3.2, F54B3.4, F56A11.4, F57B1.5, F59A7.14, F59B8.1, fbxa-43, fbxb-70, flp-18, flp-19, flp-22, flp-7, fmi-1, frpr-6, frpr-9, gar-2, gcy-34, glb-13, glb-14, glb-22, glb-32, glb-7,
glc-2, glr-1, glr-2, glr-5, gopc-1, H01G02.3, H23N18.6, H35B03.1, him-6, ins-17, K01A6.6, K04D7.6, K06A4.2, K07G5.4, lgc-33, lgc-4, lgc-47, lgc-57, lgc-9, lim-4, lir-3, lron-5, lron-6, M03F8.6, M28.4,
M60.7, magu-2, mct-6, mgl-1, mgl-2, mihp-1, mihp-2, mks-3, mlt-9, mod-1, ncs-6, neto-1, nhr-15, nhr-158, nlp-21, nlp-48, nlp-52, nlp-55, nlp-68, nlp-81, nlp-88, nlp-91, npr-24, npr-25, npr-29,
npr-4, npr-7, nssp-16, nssp-35, nssp-43, nssp-44, nssp-51, nssp-73, nssp-80, nssp-84, odr-2, oig-4, pde-1, R07D5.2, R10F2.4, R10H10.4, R12G8.1, R53.8, rig-5, rnp-9, scd-2, sdpn-1, ser-4, shw-3, slc-9B.2,
sol-1, sox-3, sprr-1, spv-1, srab-14, srb-16, srlf-7, srm-6, srsx-16, srt-53, sru-26, sto-2, sulp-2, T07D10.1, T22F3.11, ten-1, tiam-1, trp-2, ugt-57, Y22D7AR.12, Y41E3.7, Y53F4B.12, Y54G2A.21, Y69A2AR.11, Y70D2A.5,
ZC21.6, ZK792.4, ZK816.1, zmp-5

Genes expressed here: enriched, WBPaper00065841; WBPaper00066550 (12):
- AH9.6 (uncharacterized protein)
- C29H12.6 (uncharacterized protein)
- daf-38 (G-protein coupled receptor daf-38)
- egl-6 (G-protein coupled receptors family 1 profile domain-containing protein)
- F55C12.4 (uncharacterized protein)
- flp-24 (VPSAGDMMVRF-amide)
- frpr-5 (G-protein coupled receptors family 1 profile domain-containing protein;G_PROTEIN_RECEP_F1_2 domain-containing protein)
- nlp-11 (Neuropeptide-like peptide 11)
- nssp-33 (DUF19 domain-containing protein)
- nssp-52 (Neuropeptide-Like Protein)
- R10E12.2 (uncharacterized protein)
- unc-8 (Degenerin unc-8)

Genes expressed here: enriched, WBPaper00066550 (78):
- B0416.3 (uncharacterized protein)
- bath-37 (G-protein coupled receptors family 1 profile domain-containing protein)
- C08G9.1 (Activin_recp domain-containing protein)
- C11E4.8 (Neuropeptide-Like Protein;Organic solute transporter alpha-like protein;uncharacterized protein)
- C17H11.1 (G-protein coupled receptors family 1 profile domain-containing protein)
- C56G2.4 (uncharacterized protein)
- ceh-75 (Homeobox domain-containing protein)
- ckb-3 (Putative choline kinase B3)
- crim-1 (Cysteine-rich motor neuron 1 protein;Cysteine-rich motor neuron 1 protein-like)
- D1044.6 (uncharacterized protein)
- D2023.3 (C2 domain-containing protein)
- del-8 (DEgenerin Like)
- F08G5.3 (BMERB domain-containing protein;Mnd1 domain-containing protein)
- F09F7.5 (CRIB domain-containing protein)
- F22B5.4 (Mitochondrial cytochrome c oxidase subunit VIa)
- F43C9.2 (Calmodulin;EF-hand domain-containing protein)
- F47F2.1 (cAMP-dependent protein kinase, catalytic subunit-like)
- F53E4.1 (Kelch domain-containing protein 10;Kelch domain-containing protein 3)
- F54H12.7 (ADP-ribosylation factor-like protein 6-interacting protein 4)
- fbxc-53 (F-box C protein)
- frpr-4 (G-protein coupled receptors family 1 profile domain-containing protein)
- glb-15 (Globin family profile domain-containing protein)
- glt-1 (Excitatory amino acid transporter)
- gly-12 (Alpha-1,3-mannosyl-glycoprotein 2-beta-N-acetylglucosaminyltransferase)
- gpa-10 (Guanine nucleotide-binding protein alpha-10 subunit)
- gst-39 (glutathione transferase)
- hil-1 (Histone H1.X)
- hot-6 (Protein quiver)
- hot-9 (Homolog of Odr-2 (Two))
- hsp-25 (SHSP domain-containing protein)
- ifb-1 (Intermediate filament protein ifb-1)
- inpp-1 (Inositol polyphosphate-related phosphatase domain-containing protein)
- K09F5.1 (RGS domain-containing protein)
- lec-1 (32 kDa beta-galactoside-binding lectin;Galectin)
- lect-2 (Leukocyte cell-derived chemotaxin-2 homolog)
- lgc-55 (Ligand-Gated ion Channel)
- lin-1 (ETS domain-containing protein)
- lin-17 (Frizzled-4)
- mab-21 (Protein male abnormal 21)
- max-2 (Serine/threonine-protein kinase max-2;non-specific serine/threonine protein kinase)
- mgl-3 (G-protein coupled receptors family 3 profile domain-containing protein)
- mps-1 (MiRP K channel accessory Subunit)
- mrpl-24 (Large ribosomal subunit protein uL24m)
- npr-26 (G-protein coupled receptors family 1 profile domain-containing protein)
- npr-27 (G-protein coupled receptors family 1 profile domain-containing protein)
- npr-6 (G-protein coupled receptors family 1 profile domain-containing protein)
- nssp-15 (uncharacterized protein)
- nssp-53 (Neuropeptide-Like Protein)
- nssp-57 (TransThyretin-Related family domain)
- plc-1 (1-phosphatidylinositol 4,5-bisphosphate phosphodiesterase epsilon-1;Phosphoinositide phospholipase C)
- pry-1 (Axin-like protein pry-1)
- ptrg-1 (Tyrosine-protein phosphatase 4)
- qui-1 (Protein qui-1)
- R10E11.5 (Apolipoprotein A1/A4/E domain protein)
- rab-37 (RAB family)
- sbt-1 (Neuroendocrine protein 7B2)
- shk-1 (Potassium voltage-gated channel protein shk-1)
- snt-2 (Synaptotagmin 2)
- snt-4 (C2 domain-containing protein)
- sptf-2 (Specificity protein transcription factor 2)
- srr-4 (Serpentine Receptor, class R)
- T01C1.4 (Ovule protein)
- T01G6.1 (DeHydrogenases, Short chain)
- T13H5.1 (Receptor-type tyrosine-protein phosphatase kappa;Receptor-type tyrosine-protein phosphatase mu;protein-tyrosine-phosphatase)
- T19C3.3 (uncharacterized protein)
- T19H5.4 (uncharacterized protein)
- T23F2.3 (UPF0057 membrane protein T23F2.3)
- T23G4.2 (Lon proteolytic domain-containing protein)
- twk-12 (TWiK family of potassium channels protein 12)
- ugtp-1 (UDP-galactose translocator 1)
- unc-77 (Sodium leak channel NALCN)
- vab-9 (Transmembrane protein 47)
- W03G11.4 (uncharacterized protein)
- Y32H12A.1 (G_PROTEIN_RECEP_F1_2 domain-containing protein)
- Y39B6A.7 (SGNH hydrolase-type esterase domain-containing protein)
- Y57G11C.20 (MSP domain-containing protein)
- Y72A10A.1 (F-box domain-containing protein;F-box/FBD/LRR-repeat protein;FBD domain-containing protein)
- ZK384.7 (ncRNA)
